# Apoptotic DNA Fragmentation (GO:0006309)

Organism: Homo sapiens
Source: Enrichr library GO Biological Process 2026
Set type: genes annotated to a Gene Ontology biological process
Resource: http://www.geneontology.org/

Genes (10):
- CECR2 (CECR2 histone acetyl-lysine reader)
- DNASE2 (deoxyribonuclease 2, lysosomal)
- DICER1 (dicer 1, ribonuclease III)
- NME1 (NME/NM23 nucleoside diphosphate kinase 1)
- DNASE2B (deoxyribonuclease 2 beta)
- ENDOG (endonuclease G)
- DFFB (DNA fragmentation factor subunit beta)
- DNASE1L3 (deoxyribonuclease 1L3)
- EXOG (exo/endonuclease G)
- FOXL2 (forkhead box L2)
